Organism: Caenorhabditis elegans
Source: WormEnrichr library Phenotype AutoRIF Predicted zscore
Set type: genes predicted for the term from their co-expression with genes already linked to it

Genes (200):
acbp-1, anat-1, arl-8, arv-1, arx-7, atp-3, atp-4, atp-5, B0393.8, blos-4, C02B10.4, C02F5.13, C14C11.7, C24D10.6, C25A1.1, C27H6.8, C34C12.8, C47B2.2, ceh-21, cfim-1, cks-1, cni-1, coa-3, cox-4, cox-5A,
cox-6A, cox-6B, cox-7C, csc-1, cup-2, cus-2, D1007.4, dbt-1, dhfr-1, dib-1, dlc-1, dpy-30, dss-1, dylt-1, dyrb-1, elb-1, emb-1, emc-6, F01G4.6, F13H10.8, F22B5.10, F23A7.4, F23H11.5, F25G6.8, F29B9.11,
F31E3.6, F32D1.7, F41E6.5, F42A10.5, F43G6.7, F44E2.6, F44E5.1, F45H10.2, F48C1.5, F49C12.11, F52B11.2, F54D10.5, fath-1, fdx-2, fkb-2, frh-1, glb-26, gln-6, gnrr-2, his-74, hpo-18, hsb-1, idha-1, isp-1, K03H1.13,
K03H1.7, K05C4.7, kbp-4, kdp-1, lig-4, lmd-1, lmtr-2, M01E5.4, M02B7.2, mag-1, mage-1, mai-2, mdt-10, mif-1, moa-2, mrps-16, nabp-1, nap-1, natc-3, ndua-1, ndua-13, ndub-11, orc-2, otub-1, pas-6,
pbs-2, pfd-2, pigu-1, plin-1, pmlr-1, pph-6, praf-3, prdx-2, prom-1, prx-14, R04F11.2, R11.4, R53.5, ran-1, rbm-22, rbx-1, rnf-5, rnp-1, rnp-3, rpb-10, rpb-11, rpb-12, rpb-5, rpb-6, rpb-8,
rpn-7, rsp-3, rsp-4, rsp-6, sao-1, sap-49, saps-1, sdhd-1, sftb-6, skr-14, skr-15, slrp-1, smo-1, snpn-1, snr-1, snr-3, snr-4, snr-5, snr-6, snrp-3, snu-13, sod-1, spcs-2, T01C3.2, T12D8.10,
T13F2.2, T23F2.5, T27A8.2, T28D9.1, taf-10, tag-120, tag-321, tbb-2, tbca-1, tin-10, tmem-258, tost-1, tram-1, ubc-13, ubc-16, ubc-18, ubc-9, ufm-1, VB0393L.2, vps-28, vps-29, W01G7.4, W03C9.5, W03F8.4, W04C9.2,
W06D11.3, W09G3.8, wac-1.2, xpo-2, Y105E8A.11, Y106G6H.8, Y111B2A.2, Y37E11AM.2, Y39A3CL.3, Y40B1B.7, Y48A6B.3, Y57A10A.29, Y57E12AL.6, Y65B4BL.7, Y66D12A.21, Y66D12A.8, Y73E7A.1, Y73E7A.6, Y82E9BR.3, Y87G2A.18, zipt-9, ZK632.10, ZK632.9, ZK856.11, znf-706

Set: larval physiology variant
